Transcription factor: BARHL1 (BarH like homeobox 1)
Species: Homo sapiens
Database: ChEA3 tissue library, fibroblast
Content: genes co-expressed with the factor in samples of this tissue

Co-expressed genes (300):
TSPY6P REG3G FMO8P RBMY2EP OR6C7P LORICRIN DEFB4A LCE3E PRELID1P2 CDY19P RP11-572H4.1 RP11-515C16.1 H4C12 NUP210P1 TRBV12-2 KRTAP10-6 LCE1C RP11-358N4.3 AC018865.5 OR13C9 WDR95P PPY2P TRBV5-5 REXO1L9P FAM90A23
RP11-153F5.3 OR7E1P KIR2DS4 PRNT KIR2DL2 BNIP3P34 OR7E41P AC011515.2 RP11-793H4.1 USP17L13 DBX1 CUBNP3 ABC12-47964100C23.1 RP4-738P15.4 APOC2 OR5F2P RP11-554L12.3 IGKV1OR22-5 TRAV40 ADAD1P2 YWHAQP9 POM121L12 RP11-812E19.9 GAPDHP53 IGLV11-55
PRAMEF18 PRR20A PRR20B PRR20D PRR20E OR51A7 RP11-496I2.7 OR4E2 VN1R33P OR5H7P RP11-184C23.1 HLFP1 AP000438.4 IGLC5 RP11-56P9.4 FTLP18 RP11-98L5.5 RP11-232D9.2 OR1S1 OR4C7P HMGB1P32 XXBAC-BPG299F13.16 GJE1 RP11-1396O13.13 AGPAT5P1
CDY3P RIMBP3 CYP2A7P1 SLC25A1P3 LCE3D RP11-433C9.3 H2BC2P CHCHD2P4 CLEC10A OR14A16 LCE2B RP11-497H16.5 OR4D8P AZU1 RP11-14N4.1 OR6C72P AC000362.1 RP11-1217F2.9 RFC5P1 CCL17 AC010141.4 OR51F2 H2BC20P OR7E4P KY
SYCN AC002314.4 CLCN1 AC018717.2 RP11-642D6.1 OR51V1 LCE1A RP11-219H23.2 FAM90A13 LRRTM1 ZGLP1 RBM22P6 KRT71 LGALS16 OR10H2 KRTAP5-5 CIMIP4 AC006335.2 OR8G2P RP11-1396O13.22 AC010740.1 ACTR3BP5 VENTX KRTAP10-2 OR1L6
BAGE2 PRR20C OR51H1 NMNAT1P5 AC004911.2 RNASE11 ECEL1P3 PABPC1P12 OR51E2 RP11-265D19.7 RP11-322A17.3 C1QTNF8 RP11-1267H10.3 OTOL1 RP11-810K23.6 RP11-1360M22.2 TRIM40 RP11-49G2.4 GPR31 AC073464.4 RP11-429P7.1 MARCKSL1P2 DHH ARGFXP1 OR10J8P
GPR137C ODAD1 CD6 CTD-3187F8.7 SIGLEC31P HMGB1P25 POM121L8P SSTR5 OR4H6P NPIPB6 LGR6 H4C1 ARGFX SGSM2 ZNF90P3 ZNF781 ZACNP1 GPR4 KLHL2 VPREB1 ADAM20P3 CICP16 KRT37 MSLNL NOX5
RP11-75L1.6 DUX4L17 OR6C73P MTCO2P25 TMEM120B SPEM2 U91328.2 CTD-2369P2.10 OR2AH1P SERPINA2 UGT2B27P AQP12A F11 TM4SF5 IMMP1LP2 OR2L8 BRF1 OR10D3 RP11-294C11.10 RP11-285M22.2 ZNF831 TOR3A GTF3C5 GSG1L2 NEK4
IZUMO3 H4C15 IGHV6-1 MTCO3P45 RBMY1HP SAPCD2P1 CRCT1 ATP5PD BNIP3P19 EFCAB12 RP11-231I13.2 KIAA0586 ANKRD30B GTF2IRD2 TRIM75 EHMT1 DAGLB ZNF500 TUBD1 FBXO47 PCDHGB8P MAPK6P2 PTCH2 IL2 ZNF33CP
SHF FAM90A24 GREB1 AC098614.2 ZNF623 D2HGDH H2BC3 NCKAP1L POMZP3 RNF126P1 RP13-146A14.1 MTCO1P7 PLCD4 ST8SIA1 NPHP1 MAP3K11 RP6-60B16.1 AC004980.7 CICP11 TBC1D3P2 KRT19P4 CACNG5 C20orf144 UGT2A2 DACT3
ATG16L2 H4C13 RAB37 DDX25 RP11-354K4.1 TTI2 RP13-644M16.1 SPATA32 AMT MYO5BP2 IQCJ-SCHIP1 ACSF2 ISCA1 H3P4 CEACAM18 CTD-2267D19.7 RP11-473P24.2 OR7E96P TSPAN10 NGRN SLC1A6 ANGPT2 CCDC187 SLED1 AL358852.1
PRMT7 OSBPL10 OR52L2P ENPP7P8 H2AC12 RP11-510P12.1 SIAE TMEM130 PRAMEF20 RNASE9 NTSR2 H4C2 SALL4P2 CAPN10 TRIM64FP PLA2G4D ANKRD13D OR2B11 TAS2R16 HTR4 RP11-554D14.1 SCAMP4 OR13D2P FAM90A5 FGF18
